# PMC6627005-mmc2.xlsx-BM Down 2-Gene Symbol

Organism: Homo sapiens
Source: Enrichr library Rummagene signatures
Set type: gene sets mined from supplementary tables of open-access papers
Resource: https://rummagene.com/

Labelled down (422):
ST3GAL4, PIM3, TMEM107, GET4, TSNAXIP1, FXYD4, PARD6G, CAP2, TBX4, ACSL6, STX2, WDR55, GNAO1, PTK2, FSCN2, LONRF3, INPPL1, HGFAC, GNB1L, TTC23, FKBP11, PHF19, SULT2B1, PTN, POLG,
TLE5, TGFB1I1, SMAD6, PDGFB, BUB1B-PAK6, BEND3, CAVIN1, PADI4, MCF2, FBXW10B, RAB40A, AGAP3, CXCL12, STAB2, AQP9, ST6GALNAC2, ADGRG2, SDHAF3, MYH10, ESM1, PDLIM2, ZCCHC3, COMTD1, KRT18, DCBLD1,
PYCR3, GRWD1, CPSF4L, SLC38A5, CPXM1, LMBR1, PTPN3, BEX4, CDCP1, DUS3L, SCRN3, ZAN, HOXA9, ARFRP1, NDUFAF5, PRKAA2, CBARP, PTPRS, WDFY2, RHBDF1, DDI1, SFXN5, PPP1R3F, PHETA2, VPREB1,
GPR180, SELENOM, BDH2, ACADS, MRPS24, VCPKMT, POMK, KBTBD12, CACNA1A, PDCD4, SMIM5, TBXA2R, APC2, NTPCR, MAP10, ST6GALNAC3, MIF4GD, ZBTB46, PINX1, RCOR2, RBP1, GRHL1, TMEM191C, ADGRF5, TMEM190,
SYNGR1, CARS1, ANPEP, SERF2, EPOR, BHLHA15, PPP1R14C, SRC, PLAG1, PKN3, TMEM278, HOXA6, MIIP, SYNGAP1, PGAP3, CNN3, SMAGP, DEF8, FLYWCH2, MMP11, KCNN4, PLEKHG5, HOXA10, MMP14, RAD54B,
TIE1, VDR, SERPINF1, BEST1, ADPGK, CMSS1, FAH, RMDN2, ARMCX4, CAMSAP3, CEP41, SLC16A2, PDE1A, FGF11, SLC26A1, FGFR2, WDR53, NECTIN1, CTTNBP2NL, ADNP2, CYP1B1, PRAF2, RIDA, NECTIN4, SPTBN4,
RETSAT, RPS6KC1, RAB40B, DNM1, SLC17A9, EID2, SELENOW, OMD, FGD2, EEPD1, C2CD2L, LRRN3, PRG2, CRYBA1, CLEC2D, PDLIM7, BCAM, MAGI1, WWTR1, TMEM256, DENND2B, EGFL7, NIT1, DGUOK, RYR1,
CTPS1, CHML, GSTM2, MICAL3, INHA, TMEM53, RAB13, ROBO1, LAMB2, TBC1D25, CACNB1, IP6K1, ALKBH2, DUSP4, IGDCC4, HOMER3, SDSL, ZCCHC18, NHERF2, RIMS3, HEBP1, ZNF235, COL10A1, COL1A2, NID1,
PHLDB1, SUMO3, MARCKSL1, TMEM150A, GDPD1, TMEM106C, EVC2, MIF, IRAK1BP1, LPAR5, ACACB, OBSL1, FSD2, ADCY6, NCS1, RNF17, PLA2G4C, NLGN2, BCL7A, TENM4, IGFBP5, CHAF1A, FBXO44, ASB16, ARHGEF10,
ZNF852, SNX16, PEPD, ADAM8, GMPPB, RAPGEF4, VASH2, NPDC1, ADAM12, APH1A, SMCO4, PSMG1, STARD13, ADAMTSL5, ZKSCAN7, NRARP, LAMA4, SERPING1, FOXP3, MAGED2, DCTD, NUS1, TRIP6, INHBA, LAMA5,
MEX3D, FAT1, KCNQ1, FER1L5, TJP3, NSMCE3, CD248, GAS6, COG7, TMEM191B, PSMA8, CCDC9, GNAI1, SPRED3, PTMS, TPRN, IGSF3, SAMD1, STX11, MAP1B, FBXW10, NPHP4, MUC13, DNLZ, ECM1,
SLA2, RTKN, NXT1, VILL, SLC29A2, CASKIN2, ACP4, TLCD1, RASSF7, NUPR2, AVPI1, ABTB3, MARCHF3, BAG2, CDKL5, TBR1, CLIP3, PYROXD1, TSEN34, NT5DC2, CTTN, RCN3, ZBTB16, CARMIL3, OTUB2,
EPCAM, PGAP4, CRISPLD1, RGS14, GALNT12, CCDC85C, UBA7, LCK, LEMD2, TRAPPC4, MARVELD2, PLXNA1, NRAP, PTK7, FABP4, UNC45B, SIGIRR, FAM89A, LRRC49, PPCDC, ERICH5, TRMT10C, RAB40AL, HAGHL, LRIG3,
HSPA12B, LPAR2, GEMIN6, GDF3, COPZ2, CDC25B, GUCA1A, LMNA, CDK18, PAQR4, CCDC167, TGDS, SPARC, FOXD2, RENBP, GUCA1ANB-GUCA1A, POMGNT2, AP5S1, LHFPL2, SERPIND1, PPL, NUPR1, RFC5, PLEKHN1, LIFR,
SRPK3, PAK6, NAP1L5, SEC61B, PER2, ALS2CL, PRRT1, SYNJ2, OTOS, PLSCR3, PBX3, TRPV3, LEPR, CPNE2, SMIM11, CD72, ADAT3, PLPP3, FBXL4, EBF3, TTLL3, PLA2G6, SLC5A6, PTPRF, CRYAB,
ECSCR, TGM2, SCRN1, FJX1, PRDX4, RIN1, GTF2H4, YJU2, KCNH2, BEX1, ALDH1A1, PROKR1, ELAC2, KHDRBS3, IL4, ZCCHC12, SLC12A4, LARGE2, ACADVL, NHLRC1, MYO15A, CACNA1D, BEX2, TFCP2L1, TMEM255A,
COX6B2, KLHL13, CENPV, CACNA2D2, CORO2B, PHLDB2, YJU2B, CCND1, CENPW, GLB1L, MPPED2, CCDC40, TMEM101, SHTN1, HS3ST3B1, ARV1, SEMA6A, RECQL4, ABHD6, PTCH1, DNAH1, ITGB1BP1

Study: PMC6627005
